GO term: transition metal ion transport
Species: Pseudomonas aeruginosa PAO1
Database: Gene Ontology annotations
Description: The directed movement of transition metal ions into, out of or within a cell, or between cells, by means of some agent such as a transporter or pore. A transition metal is an element whose atom has an incomplete d-subshell of extranuclear electrons, or which gives rise to a cation or cations with an incomplete d-subshell. Transition metals often have more than one valency state. Biologically relevant transition metals include vanadium, manganese, iron, copper, cobalt, nickel, molybdenum and silver.
Identifier: GO:0000041
Synonyms: transition metal transport
Parent terms: is a metal ion transport
Child terms with annotated genes: cobalt ion transport (2); copper ion transport (3); iron ion transport (53); manganese ion transport (3); zinc ion transport (9); nickel cation transport (1); cadmium ion transport (3)
Aspect: biological process
Evidence codes: IEA electronic annotation

Genes annotated directly (1):
- PA4532 (hypothetical protein): involved in, IEA

Further genes annotated to more specific terms (68):
- bfrA (bacterioferritin)
- bfrB (bacterioferritin)
- ccmA (cytochrome c biogenesis ATP-binding export protein CcmA)
- ccmB (heme exporter protein CcmB)
- ccmC (heme exporter protein CcmC)
- ccmF (cytochrome c-type biogenesis protein CcmF)
- corA (magnesium/cobalt transporter)
- czcB (resistance-nodulation-cell division (RND) divalent metal cation efflux membrane fusion protein CzcB)
- fecA (Fe(III) dicitrate transporter FecA)
- femA (ferric-mycobactin receptor FemA)
- femI (ECF sigma factor FemI)
- fepB (iron-enterobactin transporter periplasmic binding protein)
- fepC (ferric enterobactin transporter FepC)
- fepD (ferric enterobactin transporter FepD)
- fepG (ferric enterobactin transporter FepG)
- fiuA (ferrichrome receptor FiuA)
- foxA (ferrioxamine receptor FoxA)
- fptA (Fe(III)-pyochelin outer membrane receptor)
- fpvA (ferripyoverdine receptor)
- fpvB (second ferric pyoverdine receptor FpvB)
- hasR (heme uptake outer membrane receptor HasR)
- oprC (copper transport outer membrane porin OprC)
- PA0151 (TonB-dependent receptor)
- PA0397 (cation efflux system protein)
- PA0434 (hypothetical protein)
- PA0781 (hypothetical protein)
- PA0809 (divalent metal cation transporter MntH)
- PA1297 (metal transporter)
- PA1302 (heme utilization protein)
- PA1322 (TonB-dependent receptor)
- PA1365 (siderophore receptor)
- PA1478 (heme exporter protein CcmD)
- PA1549 (cation-transporting P-type ATPase)
- PA1613 (hypothetical protein)
- PA1873 (hypothetical protein)
- PA1922 (TonB-dependent receptor)
- PA2033 (hypothetical protein)
- PA2289 (hypothetical protein)
- PA2407 (adhesion protein)
- PA2435 (cation-transporting P-type ATPase)
- PA2452
- PA2910 (manganese efflux pump MntP)
- PA2911 (TonB-dependent receptor)
- PA2914 (ABC transporter permease)
- PA3268 (TonB-dependent receptor)
- PA3538 (ABC transporter ATP-binding protein)
- PA3690 (metal-transporting P-type ATPase)
- PA3851 (hypothetical protein)
- PA3920 (metal transporting P-type ATPase)
- PA3963 (transporter)
- PA4156 (TonB-dependent receptor)
- PA4358 (ferrous iron transporter B)
- PA4514 (iron transport outer membrane receptor)
- PA4675 (TonB-dependent receptor)
- PA4707 (ABC transporter permease)
- PA4709 (hemin degrading factor)
- PA4837 (hypothetical protein)
- PA4880 (bacterioferritin)
- PA4897 (hypothetical protein)
- PA5248 (hypothetical protein)
- PA5498 (adhesin)
- pfeA (ferric enterobactin receptor)
- phuR (heme/hemoglobin uptake outer membrane receptor PhuR)
- pirA (outer membrane receptor FepA)
- tonB
- tonB2 (transporter TonB)
- znuB (zinc ABC transporter permease)
- znuC (zinc transporter ZnuC)
